# COLO741-skin

Organism: Homo sapiens
Source: Enrichr library Achilles fitness
Set type: genes whose shRNA knockdown changes the fitness of a cancer cell line more than in other lines
Resource: http://www.broadinstitute.org/achilles

Fitness increased (30):
H4C12, GPR143, DSG1, ZFR, PSMA4, H4C11, CHRNB2, CFD, FKBP1A-SDCBP2, CCL21, GLE1, PDCD1, CAD, CALML5, HRK, IGFBP5, TNK2, FBXL19, HRH2, ATP6V1B2, SRSF3, SDCBP2, NCBP2, AANAT, CELA1,
MAB21L2, TACC3, BCL2L1, TNS3, CYP2W1

Fitness decreased (82):
ARHGAP15 ARPC1B ATF7 ATP5MC3 AZIN1 BIRC5 BRAF CDC42 CHRNG CNNM4 COPA COPS5 CYB561 DHPS DNAJC16 EBNA1BP2 EFCAB3 EFHD1 EHBP1 EIF2B3 EIF2S2 EOMES FBXW11 GALNT13 GLRX2
GPR174 GTF2H2 GTF2H2B GTF2H2C GTF2H2C_2 GYS2 HLA-A HLA-B HLA-C HLA-DRB4 HLA-G HLA-H HLA-J HSDL2 IFT54 IK INPP5F KCNK10 MAD2L1 MAPK1 MARCO MCM2 MMP13 MSANTD2 MUC7
NUP155 ODC1 PAFAH1B1 PAQR5 PLA2G7 POLE2 PPP1R1A PPP1R8 PSAP RABEP1 RBM10 RIPK1 RNF138 SBNO1 SCAP SCD SEC23B SLC25A40 SOX10 SSBP2 STK17A TEC TM9SF3 TMEM94 TONSL
UBQLN1 UGT1A1 WFDC5 ZBTB3 ZEB2 ZNF79 ZNF91
